overnutrition
Xenopus tropicalis, Alliance of Genome Resources disease annotations

A nutrition disease that is characterized by an excess of a nutritional element, such as a vitamin, mineral, carbohydrate, protein, fat, or general energy content.

Identifier: DOID:654
Synonyms: hypernutrition
Parent terms: is a nutrition disease
Child terms with annotated genes: obesity (589)
Further genes annotated only to more specific terms: 588
Evidence codes: IEA electronic annotation

Associated genes (1):
- nos3 (nitric oxide synthase 3): marker via orthology, IEA based on Nos3 (Rno)
